GO term: subcortical maternal complex
Species: Bos taurus
Database: Gene Ontology annotations
Description: Comprised of at least NLRP5, OOEP, TLE6, and KHDC3/KHDC3L with evidence of additional SCMC-associated proteins that interact with one or multiple members of the core complex.
Identifier: GO:0106333
Parent terms: is a protein-containing complex
Aspect: cellular component
Evidence codes: IBA biological aspect of ancestor; IEA electronic annotation

Genes annotated directly (3):
- TLE6 (TLE family member 6, subcortical maternal complex member): part of, IEA
- NLRP5 (NLR family pyrin domain containing 5): part of, IBA
- OOEP (oocyte expressed protein): part of, IEA
